Atp6v1h
Mus musculus, miEAA, miRTarBase mature

microRNAs (3):
- mmu-miR-362-5p
- mmu-miR-301b-3p
- mmu-miR-34b-5p
